# oxidoreductase activity, acting on the CH-CH group of donors

Organism: Danio rerio
Source: Gene Ontology annotations
Aspect: molecular function
Evidence codes: IEA electronic annotation

Catalysis of an oxidation-reduction (redox) reaction in which a CH-CH group acts as a hydrogen or electron donor and reduces a hydrogen or electron acceptor.

Genes annotated directly: enables, IEA (13):
- tecrb (trans-2,3-enoyl-CoA reductase b)
- acoxl (acyl-CoA oxidase like)
- sdha (succinate dehydrogenase complex, subunit A, flavoprotein (Fp))
- srd5a2b (steroid-5-alpha-reductase, alpha polypeptide 2b)
- acadsb (acyl-CoA dehydrogenase short/branched chain)
- acox3 (acyl-CoA oxidase 3, pristanoyl)
- dpyda (dihydropyrimidine dehydrogenase a)
- dpydb (dihydropyrimidine dehydrogenase b)
- acadm (acyl-CoA dehydrogenase medium chain)
- tecrl2a (trans-2,3-enoyl-CoA reductase-like 2a)
- gcdhb (glutaryl-CoA dehydrogenase b)
- srd5a3 (steroid 5 alpha-reductase 3)
- tecra (trans-2,3-enoyl-CoA reductase a)

Further genes annotated to more specific terms (20):
retsat.2 dus1l dhcr7 ptgr1.2 dhrsx ppox mecr blvrb dus4l dus2 si:ch1073-429i10.1 bdh2 decr1 rsad1 fasn ptgr2 decr2 dus3l sdhb si:dkey-238o13.4

Identifier: GO:0016627
Parent terms: is a oxidoreductase activity
Child terms with annotated genes: succinate dehydrogenase activity (2); dihydroorotate dehydrogenase activity (1); oxidoreductase activity, acting on the CH-CH group of donors, NAD or NADP as acceptor (23); oxidoreductase activity, acting on the CH-CH group of donors, oxygen as acceptor (4); oxidoreductase activity, acting on the CH-CH group of donors, quinone or related compound as acceptor (2); steroid dehydrogenase activity, acting on the CH-CH group of donors (2); all-trans-retinol 13,14-reductase activity (1); oxidoreductase activity, acting on the CH-CH group of donors, with a flavin as acceptor (3); protoporphyrinogen oxidase activity (1)
